# 11325847-Table3

Organism: Homo sapiens
Source: Harmonizome dataset GeneSigDB Published Gene Signatures
Set type: PubMedID
Association: gene-PubMedID associations by PubMedID of publication reporting gene signature
Measurement: association by data aggregation

Genes (54):
ADM ATP5MC1 ATP5ME CCNB1 CKS2 CNN3 COX5A CRYBG1 CSRP1 CST6 CYB561 DRAP1 EBP FGFR4 FOXM1 GGT1 GMDS GTF2A1 GYS1 HEXB HGFAC IFFO1 IFI30 IGFBP6 IL4R
ISG15 ITPR3 JUNB KRT19 LAD1 MAD2L1 MAPKAPK3 MPL MVD MYBL2 NDUFB3 NDUFC1 NDUFS3 NEU1 NUDT1 PA2G4 PABPC4 PCBP2 PGM1 PLOD1 POLD2 RCC1 RRM1 SLC20A1 SLC25A1
SNRPF SORD SREBF1 TNFRSF14

Study: PMID:11325847
Link: http://genesigdb.org/genesigdb/signaturedetail.jsp?signatureId=11325847-Table3
